polycythemia due to hypoxia
Drosophila melanogaster, Alliance of Genome Resources disease annotations

Identifier: DOID:2835
Parent terms: is a acquired polycythemia

Associated genes (2):
- Snx16 (Sorting nexin 16): implicated, CEC (P{TRiP.HMS01908}unspecified) PMID:29029226; CEA (P{TRiP.HMS01908}unspecified) PMID:29029226
- CG8726 (uncharacterized protein): implicated, CEC (P{TRiP.HMC04614}unspecified) PMID:29029226; CEA (P{TRiP.HMC04614}unspecified) PMID:29029226
